microRNA set: cellular response to peptidoglycan (GO:0071224)
Species: Mus musculus
Database: miEAA, GO Annotations indirect mature

microRNAs (8):
mmu-miR-7a-5p, mmu-miR-26a-5p, mmu-miR-324-3p, mmu-miR-291b-3p, mmu-miR-124-3p, mmu-miR-150-5p, mmu-miR-34a-5p, mmu-miR-9-5p
